# GO0044183 protein binding involved in protein folding

Organism: Rattus norvegicus
Source: miEAA, miRWalk GO mature

microRNAs (1):
- rno-miR-1-3p
